Type 1 diabetes autoantibodies
Homo sapiens, Harmonizome dataset GWAS Catalog SNP-Phenotype Associations

Link: https://www.ebi.ac.uk/gwas/search?query=Type 1 diabetes autoantibodies
Set type: phenotype
Association: gene-phenotype associations by manual GWAS curation
Measurement: genetic association by data aggregation from genome-wide association and other genetic association studies

Genes (14):
IL2RA SH2B3 ERBB3 IKZF4 CTLA4 IFIH1 CLEC16A FCRL3 TYK2 CD226 BACH2 UBASH3A IL2 ADAD1
